Factor: SIRT1 (sirtuin 1)
Species: Homo sapiens
Database: ChIP-Atlas target genes
Method: ChIP-seq peaks within 1 kb of the transcription start site, averaged over public experiments; at most 1,000 genes are listed

Genes ranked by mean peak score (954):
YJU2, MAP3K12, RHOC, CABIN1, ALDH3A1, CYSLTR2, RHOBTB2, MTRNR2L2, ERAP1, KCNH2, MTRNR2L8, PRDM6, CASC3, SIGIRR, LIMD1, FCHSD2, PHKG2, RICTOR, AZU1, SEMA3G, GOLGA6L6, CRACR2A, RNASET2, CEACAM4, TMEM114,
BTN3A3, RPL26, USP17L7, TP53I3, CYP4F11, CCDC66, SYT8, KCNH7, PIWIL1, GDF5, C2CD2, GRAMD1B, SGCA, TRPV1, ARAP3, LOC102723623, GOLGA6L22, PSG8, CCN1, RUNDC3B, IL17REL, SCARB1, FAM117A, RABGAP1L, PTP4A2,
PIGQ, RGPD2, RGPD1, PRMT8, LGR6, CPN2, LSP1, SLCO2A1, DNMT3L, HECW2, TDRD12, TMEM263, PTPRU, CHD4, SPACA3, MTAP, ALOX12B, TFAP4, IQCJ-SCHIP1, IQCJ, HDHD3, KCNAB2, ST8SIA1, WSCD1, IL1RAPL1,
LOC102725023, KIR2DS2, KIR2DL3, KIR2DL2, KIR2DL1, C9orf152, SLITRK5, NTF3, RD3, TEAD4, GCM2, VOPP1, RAB7B, QTGAL, MAP3K13, C3orf70, CST3, WNT5A, BCL7A, SMOC1, RUFY4, ARHGAP24, CDH13, BECN2, LOC112268355,
KIR3DS1, KIR3DL1, CCDC22, C19orf81, SPTSSA, DGKA, CD68, MADCAM1, COL6A1, LCK, RASGRF1, NPEPL1, ITGB2, PDE4D, SF3B6, FAM228B, DLGAP3, TAF7L, THOC3, USP39, APOBEC1, OVGP1, CLEC16A, ACTR3C, AMPD3,
SLC8A1, PIP4P2, EIF4G1, MLF1, CTF1, KRTAP5-4, KCNIP1, ATP1A3, TMEM278, C11orf96, NOMO2, PHKA1, GABBR1, TRPA1, SCML4, GLI2, ELMOD1, SLC16A9, DNAJA4, CTSH, THAP10, LRRC49, KRABD3, PREX2, MAPT,
ARHGAP22, WDR37, FAIM2, USP17L3, SMURF1, WNT9B, PAXBP1, WFIKKN1, ODAD2, LIM2, SCGB2B2, SYBU, CLPP, DYNC1I1, DPP6, TFDP1, SMG6, RPAP3, IL2RB, ZNF697, EPHX2, UBE2QL1, TFF2, BAG6, ADGRG1,
PHLDA1, DBH, GPR137, LCN6, IQUB, USP17L5, USP17L30, USP17L29, USP17L28, USP17L27, USP17L26, USP17L25, USP17L24, DAB2, PSMA8, CDC37, CFAP418, LOC100132202, ZNFX1, IL7, MS4A10, CAMK1, PPEF1, CCZ1, BMP1,
ZNF432, DNAJB8, NOP14, GRK4, ZNF331, FYB2, ELFN2, NTNG2, SIGLEC1, CIZ1, APOC4, DUSP9, IGSF21, NBL1, ERRFI1, OR1N2, SERPINA11, LOC100289561, PAGR1, DTX3, CCDC146, PHLDB1, SLC25A36, KNG1, GPSM3,
MMP9, KRTAP10-4, ARHGAP27, SNAP47, PITRM1, LRCOL1, JMJD4, GPR85, FBLN7, LRRC42, IFT25, CHMP4B, DCTN2, SEPTIN3, GMPPA, SLC7A3, NOD2, TP53I11, BBS12, EDF1, CHST3, KCTD1, HMOX1, ZNF300, GOLGA6L1,
CLDN25, RAP1GAP2, POFUT2, ARHGAP6, BEGAIN, VN1R4, ITGAD, KLHL26, FAM168A, ARSA, SLC15A3, R3HDML, SLC12A5, OAZ1, COL27A1, TMEM178A, SLC44A5, POM121C, SPSB1, NFILZ, HS3ST2, CATSPERG, KCNQ4, ATP13A2, PRRT4,
FAM89A, NAP1L5, IL17RE, ZNF565, ZNF146, SLC9A4, RASGRF2, TRIB3, GNG7, SERPINB7, RPL36, LIMS1, GUK1, DEDD, LHFPL4, KLK14, SFRP2, FRMD1, SIAH3, KRT1, FAAP20, F7, YLPM1, SPRED3, NXNL2,
PALM3, PRCD, ILRUN, ABCC12, STXBP1, UBC, PTAFR, CASP7, PPIP5K1, ACTN4, NCR2, FGD3, CDKN1C, ZSCAN22, WNT16, GPRASP3, CEACAM18, ZNF471, KISS1, MESP2, CCDC171, MYCBP2, H1-8, SYCE3, CTTN,
KAZALD1, LRFN2, ANGPTL5, PTPRD, CPE, ZNF630, COLQ, SULF1, P2RX6, ATF2, ASIC2, CDC42EP4, VKORC1, BCL9, MEF2C, IQSEC1, RPH3A, BAHD1, KIR2DS4, TSC22D4, TMEM91, TPPP3, KRTAP10-6, NKAIN3, FUT9,
DCHS1, SHISAL2A, PKD2L1, NOL4, AIG1, PRKAR1B, SLC6A6, RNF220, FFAR1, TTBK1, TET2, RBFOX2, MAPK13, LGALS14, PLPPR2, OPRK1, ZNF71, AHCY, WSB2, PLK1, GNG8, MEIS3, LIN52, KRT77, HIGD1C,
ALDH6A1, UBAP2L, STAC, LTAP1, CSRNP1, THY1, COL18A1, ARFGEF2, SRSF1, CHD8, DYNLT2B, ROBO3, ZNF239, NPTN, DPPA5, SLC4A2, IFITM10, SPRED1, GET4, RIMBP3C, TDRD15, TAL1, CPZ, IGSF9, SHH,
MAP4, ADSS1, CLIC1, PRSS33, AURKC, ANKRD35, LOXHD1, LCE4A, NFASC, ZNF77, SIGLEC7, GLI3, EIF4B, DYDC2, DYDC1, ADGRB1, INSC, HNRNPH3, BAGE4, BAGE3, BAGE, SBSN, RFPL2, AWAT1, IFNL1,
EFCAB13, CST4, ARPP21, ZW10, ARHGEF10L, ZNF732, TCF20, SFTPC, PPP3R2, CLDN15, GCNA, ESRRG, CA11, EPB41L1, DEFB118, TRIM62, KAT6B, LCN1, ING4, SOX2, SUSD1, PGRMC1, LY6E, EMC9, KIR3DL2,
UPF2, RNF175, OR4D11, CCDC154, RAB8B, H3C10, FBXO38, ATP1A2, PRAME, ODF2L, CXCL5, LRRC3B, GRM1, CSF2RA, ZSCAN20, EPN3, TPRX1, TNN, PTGIS, HOOK1, CIMIP3, GUCA1A, OBSL1, INHA, GSTM4,
EEF1A1, POM121, KRT85, HNRNPD, EPHA10, WBP1L, ICAM5, GAGE7, GAGE6, GAGE5, GAGE4, GAGE12I, GAGE12F, GAGE12B, ZNF329, USP17L8, PITPNB, PIAS2, GPRIN2, SMARCD3, LY6G5C, KCNJ14, INTS6L, CALB1, APC2,
NCR3, SLX1B, SLX1A, LTA4H, BOLA2B, PJA1, DPP7, YIF1A, TSKS, SYP, PLSCR2, GHSR, ADGRG3, TYK2, GRIN1, USP49, MCCC1, CCDC57, SLC35G4, POTEF, NUFIP2, NAP1L3, JRK, FAM133A, ARF3,
PLEC, DBNDD1, TCF23, SCUBE1, PARP2, NRN1, NPHS1, KLC3, GDNF, TMEM87B, DUSP26, ZNF385C, TMEM88, DENND4B, UBE2K, PWWP3A, DLG4, PHAF1, BOLA2-SMG1P6, ADM5, RUNX1T1, SLC25A12, PLA2G7, VAT1, SULT2B1,
SHROOM2, CDHR2, CADM3, UBXN6, TRIM74, TRIM73, TPM4, MEIS1, MARVELD3, RMDN3, CTRB2, TMEM39B, PIK3R3, NOS1, H2BC1, H2AC1, FRMD4A, DPY19L4, PRKCD, TRIM50, TMTC3, PHOX2A, OXR1, LRRN2, KIF21B,
HK1, FKBP6, CSAG3, CEP290, AGBL2, MEF2D, TRUB2, TNNI1, COQ4, CCKBR, SMC5, PRIMA1, OLFM2, LPAR5, LOC101059915, KIR3DL3, KIR2DS5, KIR2DS3, ELOVL4, EEF1AKMT2, ZNF841, ZNF483, TROAP, TIAM2, IL11,
APOBR, ANKRD40CL, PAX2, TAAR5, BBC3, ZNF850, VXN, QRFP, NFU1, KRTAP10-10, ZNF662, SEMA4D, RNF8, RAET1G, KIF2B, IQCF5, DEAF1, PPP2R2C, KCTD15, CIC, ZNF557, VIPR1, TRIM39, TEX51, LRRC31,
TOGARAM1, OTOP2, KLHL28, FAM178B, FAM135B, ODAD1, ARTN, USP17L15, LIMS2, DIP2C, ZNF706, TMEM217, TMEM132B, TBC1D22B, ST8SIA3, RAB4B, PSD, P2RY4, LOC112267881, KRT6B, KCNQ1, ZNF579, UAP1, C1orf167, AXDND1,
APBA1, VWA5B2, TMEM119, ARHGAP29, ABCG4, SYT3, SATB1, PRR19, PAFAH1B3, MAGEA1, GZMM, SPACA6, SERPINF2, PXMP2, POLE, LYPD5, LCA5, GGT5, DIABLO, KRTAP10-5, CTAG2, ABAT, TMEM121, PPP1R1B, OR4M1,
MTHFD1, RIMBP3B, MICA, GALP, FBXO27, UGT3A2, SLC35G3, PNPLA8, PLK5, OR2T6, FAM90A1, COMT, BRIP1, ZFR2, SLURP2, SERF2, PDE4A, KIR2DS1, EPO, ELL3, C5orf47, TTYH2, TAOK3, RLN2, RAB40C,
KLHL32, DHRS4, CRMP1, SEMA5B, RAB14, GSN, NPM1, MTCH1, KIAA0319, HBB, GRIN2C, CD300LF, CCNA2, BRSK1, ZBTB9, GBX1, SLITRK2, RBSN, LMO2, HSPA12B, HIF3A, FADS2, FADS1, C1QTNF9, PLK2,
MXI1, MSRB2, HDAC11, ATAT1, ARHGEF9, ACTL7A, SOBP, RAP1GAP, MAPK15, HSPBP1, HRH2, H1-7, TOPAZ1, ARK2C, CACHD1, PTGER1, PSMF1, MEF2B, KRT2, GPR139, CT45A10, CERKL, TMTC1, PTDSS1, PAM,
MTERF3, GML, ASCL1, KRTAP10-1, ATP2C2, ZNF253, POLD1, ANXA2, SPATA3, LTBP4, COQ10A, SH3BP5L, PRDM7, POLR2H, NIPSNAP1, CLCN2, SLAIN2, RND3, MOXD1, KRTAP12-2, KIAA1217, FAM221B, BCL2L11, XPO5, SERPINA1,
PTGIR, POLH, PDCL, KLHL29, ENTPD5, BBOF1, ZNF445, UTP4, SYNGR4, DOK4, DERPC, CHTF8, TRIM7, KAT8, LMTK3, LMAN1L, KLK8, CYTH1, SPA17, SIAE, ZFP57, UCP1, SHTN1, NSG1, DCSTAMP,
SFN, LIG4, IFNL2, CCDC136, AGAP4, TMPRSS12, MARK2, ACY3, MYL3, ZFP37, RASIP1, NDNF, MYOZ3, C11orf91, ACTR1A, TPGS2, NXPH2, NEUROD2, KCNJ3, ARID3B, CADM4, STK4, ZMYM1, TRIM32, SYCP3,
FBXO46, ASTN2, AFDN, ABLIM2, ZNF292, OAZ2, RBFOX1, CPLANE1, CAMTA1, XAGE3, ULBP2, THRAP3, CHUK, NME2, IGDCC3, FCER2, ERFL, OR6A2, GRM4, ELF4, CDK5, PPP3CA, ETFDH, C4orf46, DAPK3,
ZNF790, ZNF345, RBM12, EIF1B, CPNE1, CNKSR3, CAMKK1, SVOPL, AMMECR1L, ARHGEF15, TNFSF12-TNFSF13, TNFSF12, AQP4, TGIF2-RAB5IF, TGIF2, SMIM24, ETV1, ADAMTS10, CCDC88B, B3GNT8, STIMATE-MUSTN1, STIMATE, MRPL2, KLC4, AKAIN1,
SCNN1B, SAP30L, ACTBL2, TRO, SP8, SDCBP2, MBD1, GTF2E1, EVC2, PAX3, MICOS13, HSD11B1L, CHMP5, BAG1, ZNF207, KRTAP5-1, SREBF1, TP53, ADIPOQ, MYC, UCP2, PPARGC1A, MMP2, BMAL1, PARP1,
CDK2, RUNX2, PPARG, TERT, OLR1, MMP7, BDNF, CREB1, RETN, CDH1, DUSP6, TH, TDG, SERPINE1, MMP13, ICAM1, MAP2K3, ROCK1, MAOA, UCP3, PTPN1, NOX4, FZD7, CAV1, ATF4,
BACE1, FOXL2, IL6, TIMP3, PNPLA2, NOTCH1, NANOG, IL1B, AGTR1, MAP2K6, ESR2, ESR1, CLDN1, CX3CL1, VEGFA, TIMP1, RPS6KB1, RGN, PTGS2, MYOG, IL4, FLT1, FABP3, DLG1, CX3CR1,
CD40, AGRP, SIRT3, SHC1
